Organism: Rattus norvegicus
Source: Reactome, Enrichment Map gene sets
Note: members projected from human orthologs

Genes (10):
- Adm (adrenomedullin)
- Adm2 (adrenomedullin 2)
- Calca (calcitonin-related polypeptide alpha)
- Calcb (calcitonin-related polypeptide, beta)
- Calcr (calcitonin receptor)
- Calcrl (calcitonin receptor like receptor)
- Iapp (islet amyloid polypeptide)
- Ramp1 (receptor activity modifying protein 1)
- Ramp2 (receptor activity modifying protein 2)
- Ramp3 (receptor activity modifying protein 3)

Pathway: Calcitonin-like ligand receptors
Identifier: 10185513
